Organism: Xenopus tropicalis
Source: Gene Ontology annotations
Aspect: biological process
Evidence codes: IBA biological aspect of ancestor; IEA electronic annotation; ISS sequence or structural similarity

Genes annotated directly (3):
- gpr37 (G protein-coupled receptor 37 (endothelin receptor type B-like)): acts upstream of or within, IEA | involved in, IBA
- gpr37l1 (G protein-coupled receptor 37 like 1): acts upstream of or within, IEA | involved in, IBA
- lamtor1 (late endosomal/lysosomal adaptor, MAPK and MTOR activator 1): acts upstream of or within, IEA; ISS | involved in, IBA

Genes annotated directly: acts upstream of or within, IEA (9):
cartpt cartptl gadd45g LOC100492550 LOC116406645 LOC116406646 map2k7 map3k7 MGC145330

Genes annotated directly: involved in, IBA (55):
fgf5, LOC100498398, adrb1, fgf23, htr1d, fgf6, fgf20, igf2, akap13, avpi1, htr1a, hrh4.b2, htr4, LOC105947943, adrb2, erbb2, insr, fgf4, fgf23.2, fgf2, il11, tek, fgf8, drd5, flt4,
fgfr2, fgf3, fgf16, adra1d, erbb3, LOC116411706, hrh4.g2, fgf22, traf7, igf1r, htr5a, adra1b, drd1c, fgf10, drd1, fgf1, fgfr3, egfr, hrh3, htr1b, igf3, egf, erbb4, bcar3, fgf19,
LOC100490372, adra1a, LOC116412276, fgf9, fgfr1

Further genes annotated to more specific terms (42):
- adcyap1 (adenylate cyclase activating polypeptide 1 (pituitary))
- alkal1 (ALK and LTK ligand 1)
- alkal2 (ALK and LTK ligand 2)
- arrb2 (arrestin beta 2)
- cd44 (CD44 molecule (IN blood group))
- crkl (v-crk avian sarcoma virus CT10 oncogene homolog-like)
- dstyk (dual serine/threonine and tyrosine protein kinase)
- eda2r (ectodysplasin A2 receptor)
- edar (ectodysplasin A receptor)
- ern1 (endoplasmic reticulum to nucleus signaling 1)
- ern2 (endoplasmic reticulum to nucleus signaling 2)
- f2rl1 (F2R like trypsin receptor 1)
- fgfr4 (fibroblast growth factor receptor 4)
- gadd45a (growth arrest and DNA damage inducible alpha)
- gadd45b (growth arrest and DNA damage inducible beta)
- garem1 (GRB2 associated regulator of MAPK1 subtype 1)
- ndrg4 (NDRG family member 4)
- pde8a (phosphodiesterase 8A)
- pde8b (phosphodiesterase 8B)
- pdgfa (platelet derived growth factor subunit A)
- pdgfb (platelet derived growth factor subunit B)
- pdgfd (platelet derived growth factor D)
- ptpn11 (protein tyrosine phosphatase, non-receptor type 11)
- ptpn11b (protein tyrosine phosphatase, non-receptor type 11, b)
- radx (RPA1 related single stranded DNA binding protein, X-linked)
- rassf2 (Ras association domain family member 2)
- rell1 (RELT-like 1)
- rell2 (RELT-like 2)
- sh3rf1 (SH3 domain containing ring finger 1)
- sh3rf2 (SH3 domain containing ring finger 2)
- sh3rf3 (SH3 domain containing ring finger 3)
- taok1 (TAO kinase 1)
- taok2 (TAO kinase 2)
- taok3 (TAO kinase 3)
- tlr3 (toll like receptor 3)
- tnfrsf19 (tumor necrosis factor receptor superfamily member 19)
- tpd52l1 (tumor protein D52 like 1)
- traf4 (TNF receptor associated factor 4)
- wnt11 (Wnt family member 11)
- wnt7a (Wnt family member 7A)
- wnt7b (Wnt family member 7B)
- wnt7c (wingless-type MMTV integration site family, member 7c)

GO term: positive regulation of MAPK cascade
Any process that activates or increases the frequency, rate or extent of signal transduction mediated by the MAPK cascade.
Identifier: GO:0043410
Synonyms: positive regulation of MAP kinase cascade; positive regulation of MAP kinase kinase kinase cascade; positive regulation of MAPKKK cascade; positive regulation of mitogen activated protein kinase kinase kinase cascade; positive regulation of mitogen-activated protein kinase cascade; positive regulation of mitogen-activated protein kinase kinase kinase cascade
Parent terms: is a regulation of MAPK cascade; is a positive regulation of intracellular signal transduction
Regulates: positively regulates MAPK cascade
Child terms with annotated genes: positive regulation of stress-activated MAPK cascade (3); positive regulation of JNK cascade (22); positive regulation of ERK1 and ERK2 cascade (19); positive regulation of ERK5 cascade (2); positive regulation of p38MAPK cascade (5)
